Gene set: TYK-nu
Species: Homo sapiens
Database: Harmonizome dataset Sanger Dependency Map Cancer Cell Line Proteomics
Link: https://cellmodelpassports.sanger.ac.uk/passports/SIDM00321
Set type: cell line
Association: gene-cell line associations by differential expression of genes across cell lines
Measurement: protein expression by mass spectrometry

Higher abundance (98):
- MAFF (MAF bZIP transcription factor F)
- TMPO (thymopoietin)
- RSRC2 (arginine and serine rich coiled-coil 2)
- PTK2 (protein tyrosine kinase 2)
- PKIG (cAMP-dependent protein kinase inhibitor gamma)
- C12orf43 (chromosome 12 open reading frame 43)
- ARMCX3 (armadillo repeat containing X-linked 3)
- POLR1C (RNA polymerase I and III subunit C)
- GOSR1 (golgi SNAP receptor complex member 1)
- FAM76A (family with sequence similarity 76 member A)
- PPM1F (protein phosphatase, Mg2+/Mn2+ dependent 1F)
- JUN (Jun proto-oncogene, AP-1 transcription factor subunit)
- DHODH (dihydroorotate dehydrogenase (quinone))
- TIMP1 (TIMP metallopeptidase inhibitor 1)
- MASTL (microtubule associated serine/threonine kinase like)
- TAF8 (TATA-box binding protein associated factor 8)
- TOPBP1 (DNA topoisomerase II binding protein 1)
- PECAM1 (platelet and endothelial cell adhesion molecule 1)
- POLR2L (RNA polymerase II, I and III subunit L)
- RSU1 (Ras suppressor protein 1)
- APOOL (apolipoprotein O like)
- SH2D3C (SH2 domain containing 3C)
- LRRK1 (leucine rich repeat kinase 1)
- OXA1L (OXA1L mitochondrial inner membrane insertase)
- FADD (Fas associated via death domain)
- ATP2B4 (ATPase plasma membrane Ca2+ transporting 4)
- SCP2 (sterol carrier protein 2)
- CDC73 (cell division cycle 73)
- TCOF1 (treacle ribosome biogenesis factor 1)
- SLC30A7 (solute carrier family 30 member 7)
- CCDC86 (coiled-coil domain containing 86)
- PROCR (protein C receptor)
- RTN1 (reticulon 1)
- VAMP5 (vesicle associated membrane protein 5)
- ZNF362 (zinc finger protein 362)
- POLR1A (RNA polymerase I subunit A)
- SPESP1 (sperm equatorial segment protein 1)
- ACOT7 (acyl-CoA thioesterase 7)
- HSPA9 (heat shock protein family A (Hsp70) member 9)
- BCAR1 (BCAR1 scaffold protein, Cas family member)
- CLEC2B (C-type lectin domain family 2 member B)
- CDK18 (cyclin dependent kinase 18)
- OAS3 (2'-5'-oligoadenylate synthetase 3)
- NPAT (nuclear protein, coactivator of histone transcription)
- RAP2B (RAP2B, member of RAS oncogene family)
- GPATCH4 (G-patch domain containing 4 (gene/pseudogene))
- SLC38A2 (solute carrier family 38 member 2)
- SIRT6 (sirtuin 6)
- DOCK9 (dedicator of cytokinesis 9)
- SUPT7L (SPT7 like, STAGA complex subunit gamma)
- PML (PML nuclear body scaffold)
- SMARCA1 (SNF2 related chromatin remodeling ATPase 1)
- STAT1 (signal transducer and activator of transcription 1)
- MECR (mitochondrial trans-2-enoyl-CoA reductase)
- THOC2 (THO complex subunit 2)
- BAP1 (BRCA1 associated deubiquitinase 1)
- ARID1A (AT-rich interaction domain 1A)
- RASIP1 (Ras interacting protein 1)
- EXOSC6 (exosome component 6)
- ALB (albumin)
- RNPC3 (RNA binding region (RNP1, RRM) containing 3)
- UAP1 (UDP-N-acetylglucosamine pyrophosphorylase 1)
- POLR2E (RNA polymerase II, I and III subunit E)
- GCLM (glutamate-cysteine ligase modifier subunit)
- SART1 (spliceosome associated factor 1, recruiter of U4/U6.U5 tri-snRNP)
- MCAM (melanoma cell adhesion molecule)
- EXOSC9 (exosome component 9)
- POLR1D (RNA polymerase I and III subunit D)
- EXOSC2 (exosome component 2)
- RBM22 (RNA binding motif protein 22)
- HMOX1 (heme oxygenase 1)
- ISG15 (ISG15 ubiquitin like modifier)
- ANAPC10 (anaphase promoting complex subunit 10)
- ESAM (endothelial cell adhesion molecule)
- CMSS1 (cms1 ribosomal small subunit homolog)
- DECR1 (2,4-dienoyl-CoA reductase 1)
- MRPL1 (mitochondrial ribosomal protein L1)
- CDH5 (cadherin 5)
- PXN (paxillin)
- SAMHD1 (SAM and HD domain containing deoxynucleoside triphosphate triphosphohydrolase 1)
- SNX12 (sorting nexin 12)
- RIF1 (replication timing regulatory factor 1)
- PIP4K2B (phosphatidylinositol-5-phosphate 4-kinase type 2 beta)
- SAFB2 (scaffold attachment factor B2)
- LOC101929355
- SP100 (SP100 nuclear body protein)
- ATP2B3 (ATPase plasma membrane Ca2+ transporting 3)
- YES1 (YES proto-oncogene 1, Src family tyrosine kinase)
- ALMS1 (ALMS1 centrosome and basal body associated protein)
- SHC1 (SHC adaptor protein 1)
- BEX4 (brain expressed X-linked 4)
- PNPT1 (polyribonucleotide nucleotidyltransferase 1)
- ICAM2 (intercellular adhesion molecule 2)
- PNP (purine nucleoside phosphorylase)
- RBM7 (RNA binding motif protein 7)
- WDR37 (WD repeat domain 37)
- EIF2AK2 (eukaryotic translation initiation factor 2 alpha kinase 2)
- PFKFB2 (6-phosphofructo-2-kinase/fructose-2,6-biphosphatase 2)

Lower abundance (98):
- SP1 (Sp1 transcription factor)
- ANXA6 (annexin A6)
- OS9 (OS9 endoplasmic reticulum lectin)
- PAXIP1 (PAX interacting protein 1)
- FBXO2 (F-box protein 2)
- RAB9A (RAB9A, member RAS oncogene family)
- CFAP47 (cilia and flagella associated protein 47)
- MTFR1 (mitochondrial fission regulator 1)
- HELZ (helicase with zinc finger)
- SNX9 (sorting nexin 9)
- NOMO1 (NODAL modulator 1)
- SMYD3 (SET and MYND domain containing 3)
- SYNCRIP (synaptotagmin binding cytoplasmic RNA interacting protein)
- TRIM23 (tripartite motif containing 23)
- NNT (nicotinamide nucleotide transhydrogenase)
- CACNA1B (calcium voltage-gated channel subunit alpha1 B)
- NKPD1 (NTPase KAP family P-loop domain containing 1)
- BCKDHB (branched chain keto acid dehydrogenase E1 subunit beta)
- ENPP4 (ectonucleotide pyrophosphatase/phosphodiesterase 4)
- LEMD3 (LEM domain containing 3)
- NOAZFP (nucleolar atypical zinc finger)
- CNTNAP1 (contactin associated protein 1)
- IFT74 (intraflagellar transport 74)
- UCP1 (uncoupling protein 1)
- ORC6 (origin recognition complex subunit 6)
- GALM (galactose mutarotase)
- CENPP (centromere protein P)
- ACOX3 (acyl-CoA oxidase 3, pristanoyl)
- RWDD4 (RWD domain containing 4)
- DRG2 (developmentally regulated GTP binding protein 2)
- ITGA3 (integrin subunit alpha 3)
- TTI2 (TELO2 interacting protein 2)
- PRKCI (protein kinase C iota)
- NUBP1 (NUBP iron-sulfur cluster assembly factor 1, cytosolic)
- PEX3 (peroxisomal biogenesis factor 3)
- VPS13C (vacuolar protein sorting 13 homolog C)
- LAGE3 (L antigen family member 3)
- RFTN1 (raftlin, lipid raft linker 1)
- PPP2R5C (protein phosphatase 2 regulatory subunit B'gamma)
- MMS19 (MMS19 cytosolic iron-sulfur assembly component)
- MYH10 (myosin heavy chain 10)
- RPS6KA3 (ribosomal protein S6 kinase A3)
- SUGP2 (SURP and G-patch domain containing 2)
- CHAC2 (ChaC glutathione specific gamma-glutamylcyclotransferase 2)
- HSP90AB3P (heat shock protein 90 alpha family class B member 3, pseudogene)
- SLC12A2 (solute carrier family 12 member 2)
- RIOK1 (RIO kinase 1)
- MED21 (mediator complex subunit 21)
- RANBP6 (RAN binding protein 6)
- QPCTL (glutaminyl-peptide cyclotransferase like)
- ARK2N (arkadia (RNF111) N-terminal like PKA signaling regulator 2N)
- CRELD2 (CRELD disulfide isomerase 2)
- APIP (APAF1 interacting protein)
- MDK (midkine)
- BCOR (BCL6 corepressor)
- HMGB3 (high mobility group box 3)
- RMND1 (required for meiotic nuclear division 1 homolog)
- MPO (myeloperoxidase)
- IGSF8 (immunoglobulin superfamily member 8)
- DNLZ (DNL-type zinc finger)
- CBFA2T2 (CBFA2/RUNX1 partner transcriptional co-repressor 2)
- INVS (inversin)
- CNN1 (calponin 1)
- ATXN3 (ataxin 3)
- TCF20 (transcription factor 20)
- PTPRG (protein tyrosine phosphatase receptor type G)
- LINC00428 (long independently transcribed non-coding RNA 428)
- STAT6 (signal transducer and activator of transcription 6)
- MTERF4 (mitochondrial transcription termination factor 4)
- LOC642515
- SYNE2 (spectrin repeat containing nuclear envelope protein 2)
- CDH3 (cadherin 3)
- SMARCB1 (SWI/SNF related BAF chromatin remodeling complex subunit B1)
- PSEN1 (presenilin 1)
- KAT7 (lysine acetyltransferase 7)
- ARID2 (AT-rich interaction domain 2)
- SCUBE1 (signal peptide, CUB domain and EGF like domain containing 1)
- WBP2 (WW domain binding protein 2)
- GPN1 (GPN-loop GTPase 1)
- GGACT (gamma-glutamylamine cyclotransferase)
- BAIAP2 (BAR/IMD domain containing adaptor protein 2)
- PCMT1 (protein-L-isoaspartate (D-aspartate) O-methyltransferase)
- HBS1L (HBS1 like translational GTPase)
- PIK3C3 (phosphatidylinositol 3-kinase catalytic subunit type 3)
- ERCC2 (ERCC excision repair 2, TFIIH core complex helicase subunit)
- MCUR1 (mitochondrial calcium uniporter regulator 1)
- DCAF16 (DDB1 and CUL4 associated factor 16)
- MAN2B2 (mannosidase alpha class 2B member 2)
- FDXR (ferredoxin reductase)
- FDFT1 (farnesyl-diphosphate farnesyltransferase 1)
- IRAK1 (interleukin 1 receptor associated kinase 1)
- PLS1 (plastin 1)
- UAP1L1 (UDP-N-acetylglucosamine pyrophosphorylase 1 like 1)
- COASY (Coenzyme A synthase)
- OXCT1 (3-oxoacid CoA-transferase 1)
- DLGAP4 (DLG associated protein 4)
- PHLDB2 (pleckstrin homology like domain family B member 2)
- LRCH4 (leucine rich repeats and calponin homology domain containing 4)
